Structure: mandible condylar process
Species: Mus musculus
Database: Alliance of Genome Resources curated wild-type expression
Identifier: EMAPA:36572
Parent terms: part of mandible ramus
Aspect: anatomical structure

Genes expressed here (59):
- Sox5 (SRY (sex determining region Y)-box 5): (TS24, RNA in situ) PMID:19815519
- Mmp14 (matrix metallopeptidase 14 (membrane-inserted)): (TS24, RNA in situ) PMID:30822518; (TS24, RT-PCR) PMID:30822518; 1 more
- Spp1 (secreted phosphoprotein 1): (TS25, RNA in situ) PMID:17182356; (TS25, immunohistochemistry) PMID:17182356; 9 more
- Twist1 (twist basic helix-loop-helix transcription factor 1): (TS26, RNA in situ) PMID:22427063
- Col1a1 (collagen, type I, alpha 1): (TS23, RNA in situ) PMID:40362273; (TS24, RNA in situ) PMID:40362273; 1 more
- Hspg2 (perlecan (heparan sulfate proteoglycan 2)): (TS24, immunohistochemistry) PMID:26428891; (TS23, immunohistochemistry) PMID:26428891; 4 more
- H4c3 (H4 clustered histone 3): (TS26, RNA in situ) PMID:22427063
- Pecam1 (platelet/endothelial cell adhesion molecule 1): (TS26, immunohistochemistry) PMID:40362273
- Mmp9 (matrix metallopeptidase 9): (TS24, RT-PCR) PMID:30822518
- Gli3 (GLI-Kruppel family member GLI3): (TS24, RNA in situ) PMID:19815519; (TS26, RNA in situ) PMID:19815519
- Sdc1 (syndecan 1): (TS24, immunohistochemistry) PMID:40362273
- Mmp2 (matrix metallopeptidase 2): (TS24, RT-PCR) PMID:30822518; (TS26, RNA in situ) PMID:30822518; 1 more
- Bmp7 (bone morphogenetic protein 7): (TS24, RNA in situ) PMID:19815519
- Fgfr3 (fibroblast growth factor receptor 3): (TS24, RNA in situ) PMID:19815519; (TS24, RNA in situ) PMID:22328578; 1 more
- Pth1r (parathyroid hormone 1 receptor): (TS24, immunohistochemistry) PMID:10530918; (TS26, immunohistochemistry) PMID:10530918; 1 more
- Shox2 (SHOX homeobox 2): (TS24, RNA in situ) PMID:18514492; (TS23, RNA in situ) PMID:18514492
- Ibsp (integrin binding sialoprotein): (TS24, immunohistochemistry) PMID:12033735; (TS23, RNA in situ) PMID:12033735; 1 more
- Lrrc8a (leucine rich repeat containing 8A VRAC subunit A): (TS28, immunohistochemistry) PMID:34968783; (TS24, immunohistochemistry) PMID:34968783; 1 more
- Dcn (decorin): (TS24, western) PMID:40362273
- Sox9 (SRY (sex determining region Y)-box 9): (TS24, RNA in situ) PMID:22328578; (TS24, RNA in situ) PMID:19815519; 8 more
- Fgfr2 (fibroblast growth factor receptor 2): (TS26, RNA in situ) PMID:19815519; (TS24, RNA in situ) PMID:22328578; 1 more
- Sox6 (SRY (sex determining region Y)-box 6): (TS24, RNA in situ) PMID:19815519
- Trps1 (transcriptional repressor GATA binding 1): (TS26, RNA in situ) PMID:22427063; (TS23, RNA in situ) PMID:22427063
- Bgn (biglycan): (TS24, western) PMID:40362273
- Ctnnb1 (catenin beta 1): (TS25, immunohistochemistry) PMID:28800889; (TS28, immunohistochemistry) PMID:28800889; 5 more
- Axin2 (axin 2): (TS28, RNA in situ) PMID:28800889; (TS28, immunohistochemistry) PMID:28800889; 5 more
- Vcan (versican): (TS24, immunohistochemistry) PMID:40362273
- Bglap (bone gamma carboxyglutamate protein): (TS28, RNA in situ) PMID:18514492; (TS28, immunohistochemistry) PMID:34968783
- Col2a1 (collagen, type II, alpha 1): (TS25, immunohistochemistry) PMID:17182356; (TS26, immunohistochemistry) PMID:17182356; 9 more
- Wnt9a (WNT family member 9A): (TS24, RNA in situ) PMID:28800889; (TS27, immunohistochemistry) PMID:28800889; 5 more
- Wnt4 (WNT family member 4): (TS27, immunohistochemistry) PMID:28800889; (TS26, RNA in situ) PMID:28800889; 4 more
- Ptch2 (patched 2): (TS26, RNA in situ) PMID:19815519
- Gli2 (GLI-Kruppel family member GLI2): (TS26, RNA in situ) PMID:40362273; (TS24, RNA in situ) PMID:40362273; 1 more
- Wnt5a (WNT family member 5A): (TS27, immunohistochemistry) PMID:28800889; (TS24, RNA in situ) PMID:28800889; 5 more
- Ihh (Indian hedgehog): (TS24, immunohistochemistry) PMID:15151988; (TS26, RNA in situ) PMID:40362273; 6 more
- Tnc (tenascin C): (TS23, RNA in situ) PMID:33219434
- Bglap2 (bone gamma-carboxyglutamate protein 2): (TS28, RNA in situ) PMID:18514492; (TS28, immunohistochemistry) PMID:34968783
- Dmp1 (dentin matrix protein 1): (TS24, immunohistochemistry) PMID:26428891; (TS23, immunohistochemistry) PMID:26428891; 4 more
- Timp1 (tissue inhibitor of metalloproteinase 1): (TS24, RT-PCR) PMID:30822518; (TS26, RNA in situ) PMID:30822518; 1 more
- Fam20b (FAM20B, glycosaminoglycan xylosylkinase): (TS23, RNA in situ) PMID:40362273; (TS24, RNA in situ) PMID:40362273
- Mepe (matrix extracellular phosphoglycoprotein with ASARM motif (bone)): (TS23, immunohistochemistry) PMID:26428891; (TS24, immunohistochemistry) PMID:26428891; 3 more
- Acan (aggrecan): (TS24, RT-PCR) PMID:26428891; (TS23, RT-PCR) PMID:26428891; 2 more
- Mmp13 (matrix metallopeptidase 13): (TS24, RT-PCR) PMID:30822518; (TS26, RNA in situ) PMID:22427063; 1 more
- Wnt6 (WNT family member 6): (TS24, RNA in situ) PMID:19815519
- Timp2 (tissue inhibitor of metalloproteinase 2): (TS24, RNA in situ) PMID:30822518; (TS26, RNA in situ) PMID:30822518; 1 more
- C1qtnf3 (C1q and tumor necrosis factor related protein 3): (TS23, RNA in situ) PMID:21371032; (TS27, RT-PCR) PMID:21371032; 3 more
- Fgfr1 (fibroblast growth factor receptor 1): (TS24, RNA in situ) PMID:19815519; (TS24, RNA in situ) PMID:22328578
- Ptch1 (patched 1): (TS26, RNA in situ) PMID:19815519; (TS26, RNA in situ) PMID:22427063; 1 more
- Vcl (vinculin): (TS24, western) PMID:40362273
- Timp3 (tissue inhibitor of metalloproteinase 3): (TS24, RNA in situ) PMID:30822518; (TS24, RT-PCR) PMID:30822518
- Eif2ak2 (eukaryotic translation initiation factor 2-alpha kinase 2): (TS23, immunohistochemistry) PMID:23180319
- Lef1 (lymphoid enhancer binding factor 1): (TS28, immunohistochemistry) PMID:28800889; (TS24, immunohistochemistry) PMID:28800889; 1 more
- Zfp445 (zinc finger protein 445): (TS24, RNA in situ) PMID:19815519; (TS26, RNA in situ) PMID:19815519
- Pthlh (parathyroid hormone-like peptide): (TS24, immunohistochemistry) PMID:10530918; (TS23, immunohistochemistry) PMID:10530918; 7 more
- Col10a1 (collagen, type X, alpha 1): (TS27, RNA in situ) PMID:28800889; (TS23, RNA in situ) PMID:12033735; 18 more
- Smo (smoothened, frizzled class receptor): (TS24, RNA in situ) PMID:19815519
- Gli1 (GLI-Kruppel family member GLI1): (TS26, RNA in situ) PMID:40362273; (TS26, RNA in situ) PMID:19815519; 2 more
- Sp7 (Sp7 transcription factor 7): (TS23, RNA in situ) PMID:40362273
- Runx2 (runt related transcription factor 2): (TS24, immunohistochemistry) PMID:17182356; (TS23, RNA in situ) PMID:17182356; 11 more
